histone methylation (GO:0016571)
Danio rerio, FishEnrichr library GO Biological Process 2018

Set type: genes annotated to a Gene Ontology biological process

Genes (12):
prmt1, prmt7, prmt5, LOC556054, prmt2, prmt6, fbl, prmt9, prmt8b, prmt3, carm1, carm1l
